Organism: Homo sapiens
Source: Enrichr library DisGeNET
Set type: genes associated with a disease
Resource: https://www.disgenet.org

Genes (94):
SEPTIN9 ABCD1 ABHD12 ADH1B AIFM1 ALAD ALB ALDH2 ARL6IP1 ARSA ATXN3 BAG3 BIVM-ERCC5 CLU COMT COQ7 DEGS1 DGUOK DHH DNAH8 EDNRB EPO ERCC5 ERCC6 ERCC8
FAP FCGR2A FCGR3A FUCA1 GCLC GDAP1 GJB1 GSN GSTP1 HLA-DRB1 HSPB2 HTR2C HYCC1 IGHMBP2 KARS1 KIF1B KRT20 LDB3 MAD2L1BP MAG MAPK3 MFN2 MMP2 MPV17 MPZ
MS4A1 MT-ATP6 MT-CO3 MT-CYB MT-ND1 MT-ND2 MT-ND4 MT-ND4L MT-ND5 MT-ND6 MYD88 MYOT NAA50 NF2 NGLY1 PARK7 PEX11B PEX12 PMM2 PMP22 PNKP PNP PNPLA6 POLG PRNP
PRPS1 PSAP PTPN13 RPIA SCP2 SERPINA7 SETX SGCG SH3TC2 SLC12A6 SLC25A19 SMN1 SNAP29 SPP1 SURF1 TKT TNF TTR VEGFA

Gene list: Polyneuropathy
